Organism: Homo sapiens
Source: CellMarker 2.0
Tissue: Undefined
Condition: Small Cell Lung Cancer

Marker genes (4):
- ABCG2 (ATP binding cassette subfamily G member 2 (JR blood group)): experiment (PMID 20193106)
- ALDH1A1 (aldehyde dehydrogenase 1 family member A1): reported as ALDH1; review (PMID 21125672)
- ASCL1 (achaete-scute family bHLH transcription factor 1): review (PMID 21125672)
- PROM1 (prominin 1): reported as CD133; experiment (PMID 20193106); review (PMID 21125672)

Cell type: Cancer stem cell, Undefined, Small Cell Lung Cancer
Papers: Biologic characteristics of the side population of human small cell lung cancer cell line H446. Chinese journal of cancer 2010 (PMID 20193106) | Cancer stem cells: problems for therapy?. The Journal of pathology 2010 (PMID 21125672)
